hereditary spastic paraplegia
Xenopus tropicalis, Alliance of Genome Resources disease annotations

A paraplegia that is characterized by progressive stiffness and contraction (spasticity) in the lower limbs.

Identifier: DOID:2476
Synonyms: Charcot Marie Tooth Disease with Pyramidal Features, Autosomal Dominant; CMT with Pyramidal Features; familial spastic paraplegia; French settlement disease; Hereditary Motor and Sensory Neuropathy 5; hereditary motor and sensory neuropathy type V
Parent terms: is a motor peripheral neuropathy; is a paraplegia
Child terms with annotated genes: spastic ataxia 1 (1); Troyer syndrome (1); spastic ataxia 2 (1); spastic ataxia 3 (1); MAST syndrome (1); MASA syndrome (7); early-onset dystonia and/or spastic paraplegia (2); hereditary spastic paraplegia 70 (1); hereditary spastic paraplegia 79A (1); hereditary spastic paraplegia 87 (1); hereditary spastic paraplegia 88 (1); hereditary spastic paraplegia 89 (1); hereditary spastic paraplegia 90A (1); hereditary spastic paraplegia 90B (1); spastic tetraplegia, thin corpus callosum, and progressive microcephaly (1); hereditary spastic paraplegia 72B (1); hereditary spastic paraplegia 91 (1); hereditary spastic paraplegia 92 (1); hereditary spastic paraplegia 93 (1); neurodevelopmental disorder with behavioral abnormalities and childhood-onset spastic paraplegia (1); 3-methylglutaconic aciduria type 3 (1); hereditary spastic paraplegia 10 (3); hereditary spastic paraplegia 11 (1); hereditary spastic paraplegia 12 (3); hereditary spastic paraplegia 13 (1); hereditary spastic paraplegia 15 (1); hereditary spastic paraplegia 17 (1); hereditary spastic paraplegia 18 (1); hereditary spastic paraplegia 2 (1); hereditary spastic paraplegia 23 (1); hereditary spastic paraplegia 26 (1); hereditary spastic paraplegia 28 (3); hereditary spastic paraplegia 30 (1); hereditary spastic paraplegia 31 (6); hereditary spastic paraplegia 35 (1); hereditary spastic paraplegia 39 (1); hereditary spastic paraplegia 3A (3); hereditary spastic paraplegia 4 (1); hereditary spastic paraplegia 42 (1); hereditary spastic paraplegia 43 (1); hereditary spastic paraplegia 44 (1); hereditary spastic paraplegia 45 (1); hereditary spastic paraplegia 46 (1); hereditary spastic paraplegia 47 (1); hereditary sensory and autonomic neuropathy type 9 (1); hereditary spastic paraplegia 50 (1); hereditary spastic paraplegia 51 (1); hereditary spastic paraplegia 52 (1); hereditary spastic paraplegia 53 (1); hereditary spastic paraplegia 54 (3); hereditary spastic paraplegia 56 (1); hereditary spastic paraplegia 57 (1); hereditary spastic paraplegia 5A (1); hereditary spastic paraplegia 6 (1); hereditary spastic paraplegia 61 (1); hereditary spastic paraplegia 62 (1); hereditary spastic paraplegia 63 (1); hereditary spastic paraplegia 64 (1); hereditary spastic paraplegia 7 (1); hereditary spastic paraplegia 72A (1)
Evidence codes: IEA electronic annotation

Associated genes (70):
- afg3l2 (AFG3-like AAA ATPase 2): implicated via orthology, IEA based on AFG3 (Sce), YTA12 (Sce)
- aldh18a1 (aldehyde dehydrogenase 18 family member A1): implicated via orthology, IEA based on ALDH18A1 (Hsa)
- als2 (ALS2, alsin Rho guanine nucleotide exchange factor): implicated via orthology, IEA based on ALS2 (Hsa)
- amfr (autocrine motility factor receptor): implicated via orthology, IEA based on amfra (Dre)
- arl6ip1 (ARL6 interacting reticulophagy regulator 1): implicated via orthology, IEA based on Arl6IP1 (Dme)
- atl1 (atlastin GTPase 1): implicated via orthology, IEA based on atl (Dme)
- atl2 (atlastin GTPase 2): implicated via orthology, IEA based on atl (Dme)
- atl3 (atlastin GTPase 3): implicated via orthology, IEA based on atl (Dme)
- atp13a2 (ATPase cation transporting 13A2): implicated via orthology, IEA based on YPK9 (Sce)
- atp13a3 (ATPase type 13A3): implicated via orthology, IEA based on YPK9 (Sce)
- atp13a4 (ATPase type 13A4): implicated via orthology, IEA based on YPK9 (Sce)
- atp13a5 (ATPase type 13A5): implicated via orthology, IEA based on YPK9 (Sce)
- atp13a5l (ATPase type 13A5 like gene 1): implicated via orthology, IEA based on YPK9 (Sce)
- atp13al (ATPase type 13A like): implicated via orthology, IEA based on YPK9 (Sce)
- borcs7 (BLOC-1 related complex subunit 7): implicated via orthology, IEA based on Borcs7 (Mmu)
- bscl2 (Berardinelli-Seip congenital lipodystrophy 2 (seipin)): implicated via orthology, IEA based on BSCL2 (Hsa)
- capn1 (calpain 1, (mu/I) large subunit): implicated via orthology, IEA based on clp-1 (Cel)
- capn10l (calpain 10-like): implicated via orthology, IEA based on clp-1 (Cel)
- capn11 (calpain 11, (mu/I) large subunit a): implicated via orthology, IEA based on clp-1 (Cel)
- capn13 (calpain 13): implicated via orthology, IEA based on clp-1 (Cel)
- capn14 (calpain 14): implicated via orthology, IEA based on clp-1 (Cel)
- capn2 (calpain 2): implicated via orthology, IEA based on clp-1 (Cel)
- capn3 (calpain 3): implicated via orthology, IEA based on clp-1 (Cel)
- capn8 (calpain 8 gene 1): implicated via orthology, IEA based on clp-1 (Cel)
- capn8.3 (calpain 8 gene 3): implicated via orthology, IEA based on clp-1 (Cel)
- capn8.5 (calpain 8 gene 5): implicated via orthology, IEA based on clp-1 (Cel)
- capn8.6 (calpain 8 gene 6): implicated via orthology, IEA based on clp-1 (Cel)
- capn9 (calpain 9): implicated via orthology, IEA based on clp-1 (Cel)
- ddhd2 (DDHD domain containing 2): implicated via orthology, IEA based on PAPLA1 (Dme)
- dnm1l (dynamin 1-like): implicated via orthology, IEA based on VPS1 (Sce)
- erlin1 (ER lipid raft associated 1): implicated via orthology, IEA based on erl-1 (Cel)
- erlin2 (ER lipid raft associated 2): implicated via orthology, IEA based on erl-1 (Cel)
- fars2 (phenylalanyl-tRNA synthetase 2, mitochondrial): implicated via orthology, IEA based on FARS2 (Hsa), PheRS-m (Dme)
- ficd (FIC domain containing): implicated via orthology, IEA based on Fic (Dme)
- hspd1 (heat shock protein family D (Hsp60) member 1): implicated via orthology, IEA based on HSPD1 (Hsa)
- kif1a (kinesin family member 1A): implicated via orthology, IEA based on KIF1A (Hsa), unc-104 (Dme)
- kif1b (kinesin family member 1B): implicated via orthology, IEA based on unc-104 (Dme)
- kif5a (kinesin family member 5A): implicated via orthology, IEA based on Khc (Dme)
- kif5b (kinesin family member 5B): implicated via orthology, IEA based on Khc (Dme)
- kif5c (kinesin family member 5C): implicated via orthology, IEA based on Khc (Dme)
- l2hgdh (L-2-hydroxyglutarate dehydrogenase): implicated via orthology, IEA based on L2HGDH (Hsa)
- LOC100494846 (probable cation-transporting ATPase 13A5): implicated via orthology, IEA based on YPK9 (Sce)
- LOC100495980 (calpain-2 catalytic subunit): implicated via orthology, IEA based on clp-1 (Cel)
- LOC101730581 (calpain-8): implicated via orthology, IEA based on clp-1 (Cel)
- LOC108647647 (calpain-8-like): implicated via orthology, IEA based on clp-1 (Cel)
- LOC116406486 (probable cation-transporting ATPase 13A4): implicated via orthology, IEA based on YPK9 (Sce)
- MGC108429 (MGC108429 protein): implicated via orthology, IEA based on nipa-1 (Cel)
- mx1 (MX dynamin-like GTPase 1): implicated via orthology, IEA based on VPS1 (Sce)
- nipa1 (NIPA magnesium transporter 1): implicated via orthology, IEA based on nipa-1 (Cel)
- nipa2 (NIPA magnesium transporter 2): implicated via orthology, IEA based on nipa-1 (Cel)
- nipal1 (NIPA-like domain containing 1): implicated via orthology, IEA based on nipa-1 (Cel)
- nipal4 (NIPA-like domain containing 4): implicated via orthology, IEA based on nipa-1 (Cel)
- pnpla6 (patatin like phospholipase domain containing 6): implicated via orthology, IEA based on sws (Dme)
- pnpla7 (patatin-like phospholipase domain containing 7): implicated via orthology, IEA based on sws (Dme)
- psmc4 (proteasome 26S subunit, ATPase 4): implicated via orthology, IEA based on RPT3 (Sce)
- reep1 (receptor accessory protein 1): implicated via orthology, IEA based on ReepA (Dme)
- reep2 (receptor accessory protein 2): implicated via orthology, IEA based on ReepA (Dme)
- reep3 (receptor accessory protein 3): implicated via orthology, IEA based on ReepA (Dme)
- reep4 (receptor accessory protein 4): implicated via orthology, IEA based on ReepA (Dme)
- reep5 (receptor accessory protein 5): implicated via orthology, IEA based on ReepB (Dme)
- reep6 (receptor accessory protein 6): implicated via orthology, IEA based on ReepB (Dme)
- rnf170 (ring finger protein 170): implicated via orthology, IEA based on rnf170 (Dre)
- rtn3 (reticulon 3): implicated via orthology, IEA based on Rtnl1 (Dme)
- rtn4 (reticulon 4): implicated via orthology, IEA based on Rtnl1 (Dme)
- sec23ip (SEC23 interacting protein): implicated via orthology, IEA based on PAPLA1 (Dme)
- snapc4 (small nuclear RNA activating complex polypeptide 4): implicated via orthology, IEA based on SNAPC4 (Hsa)
- sod1 (superoxide dismutase 1): implicated via orthology, IEA based on SOD1 (Hsa)
- spast (spastin): implicated via orthology, IEA based on SPAST (Hsa), spas (Dme), spas-1 (Cel), spast (Dre)
- spg21 (SPG21, maspardin): implicated via orthology, IEA based on SPG21 (Hsa)
- tomm70 (translocase of outer mitochondrial membrane 70): implicated via orthology, IEA based on tomm70 (Dre)

Further genes annotated to more specific terms (60):
- mars1 (methionyl-tRNA synthetase 1)
- cpt1al (carnitine palmitoyltransferase 1A (liver) like)
- fa2h (fatty acid 2-hydroxylase)
- nt5c2 (5'-nucleotidase, cytosolic II)
- pi4ka (phosphatidylinositol 4-kinase, catalytic, alpha)
- ddhd1 (DDHD domain containing 1)
- kif1c (kinesin family member 1C)
- ap4s1 (adaptor related protein complex 4, sigma 1 subunit)
- dstyk (dual serine/threonine and tyrosine protein kinase)
- ap4m1 (adaptor related protein complex 4 subunit mu 1)
- spg7 (spastic paraplegia 7 (pure and complicated autosomal recessive))
- selenoi (selenoprotein I)
- ubap1 (ubiquitin associated protein 1)
- mag (myelin associated glycoprotein)
- nfasc (neurofascin)
- pcyt2 (phosphate cytidylyltransferase 2, ethanolamine)
- tfg (trafficking from ER to golgi regulator)
- kif20a (kinesin family member 20A)
- slc1a4 (solute carrier family 1 (glutamate/neutral amino acid transporter), member 4)
- ampd2 (adenosine monophosphate deaminase 2)
- nrcam (neuronal cell adhesion molecule)
- gjc2 (gap junction protein gamma 2)
- atp5mc3 (ATP synthase membrane subunit c locus 3)
- c4h19orf12 (chromosome 4 C19orf12 homolog)
- ap4e1 (adaptor related protein complex 4 subunit epsilon 1)
- spg11 (SPG11, spatacsin vesicle trafficking associated)
- XB5953084 (provisional ortholog of kinesin family member 20A)
- XB5892783 (provisional ortholog of transient receptor potential cation channel subfamily M member 7)
- sptssa (serine palmitoyltransferase small subunit A)
- trpm3 (transient receptor potential cation channel, subfamily M, member 3)
- washc5 (WASH complex subunit 5)
- l1cam (L1 cell adhesion molecule)
- iba57 (IBA57, iron-sulfur cluster assembly)
- cyp2u1 (cytochrome P450 family 2 subfamily U member 1)
- gba2 (glucosidase, beta (bile acid) 2)
- trpm1 (transient receptor potential cation channel subfamily M member 1)
- mars2 (methionyl-tRNA synthetase 2, mitochondrial)
- tmem63c (transmembrane protein 63C)
- entpd1 (ectonucleoside triphosphate diphosphohydrolase 1)
- abhd16a (abhydrolase domain containing 16A)
- cyp7b1 (cytochrome P450 family 7 subfamily B member 1)
- tecpr2 (tectonin beta-propeller repeat containing 2)
- uchl1 (ubiquitin C-terminal hydrolase L1)
- nfu1 (NFU1 iron-sulfur cluster scaffold)
- opa3 (optic atrophy 3 (autosomal recessive, with chorea and spastic paraplegia))
- tbcb (tubulin folding cofactor B)
- zfyve26 (zinc finger FYVE-type containing 26)
- sptan1 (spectrin, alpha, non-erythrocytic 1)
- trpm7 (transient receptor potential cation channel subfamily M member 7)
- plp1 (proteolipid protein 1)
- vamp1 (vesicle associated membrane protein 1)
- rtn2 (reticulon 2)
- atp5mc2 (ATP synthase membrane subunit c locus 2)
- ap4b1 (adaptor related protein complex 4 subunit beta 1)
- spart (spartin)
- slc33a1 (solute carrier family 33 (acetyl-CoA transporter), member 1)
- kpna3 (karyopherin alpha 3 (importin alpha 4))
- b4galnt1 (beta-1,4-N-acetyl-galactosaminyl transferase 1)
- hpdl (4-hydroxyphenylpyruvate dioxygenase like)
- vps37a (vacuolar protein sorting 37 homolog A)
